# GO0045835 negative regulation of meiosis

Organism: Rattus norvegicus
Source: miEAA, miRWalk GO mature

microRNAs (1):
rno-miR-494-3p
